Organism: Xenopus laevis
Source: Alliance of Genome Resources disease annotations
Evidence codes: IEA electronic annotation

Associated genes (2):
- chrna4.L (cholinergic receptor, nicotinic alpha 4 L homeolog): implicated via orthology, IEA based on CHRNA4 (Hsa)
- chrna4.S (cholinergic receptor, nicotinic alpha 4 S homeolog): implicated via orthology, IEA based on CHRNA4 (Hsa)

Disease: autosomal dominant nocturnal frontal lobe epilepsy 1
An autosomal dominant nocturnal frontal lobe epilepsy that has material basis in heterozygous mutation in the CHRNA4 gene on chromosome 20q13.
Identifier: DOID:0060682
Synonyms: ENFL1; epilepsy, nocturnal frontal lobe, 1; epilepsy, nocturnal frontal lobe, type 1
Parent terms: is a autosomal dominant nocturnal frontal lobe epilepsy
